cellular response to anisomycin (GO:0072740)
Homo sapiens, miEAA, GO Annotations indirect mature

microRNAs (27):
hsa-miR-5010-5p, hsa-miR-4690-3p, hsa-miR-3691-5p, hsa-miR-6798-5p, hsa-miR-4761-5p, hsa-miR-5703, hsa-miR-5685, hsa-miR-18a-5p, hsa-miR-4731-5p, hsa-miR-6778-3p, hsa-miR-6795-5p, hsa-miR-4434, hsa-miR-4531, hsa-miR-6887-5p, hsa-miR-6814-5p, hsa-miR-18b-5p, hsa-miR-4516, hsa-miR-4534, hsa-miR-5187-5p, hsa-miR-5589-5p, hsa-miR-4773, hsa-miR-150-5p, hsa-miR-155-5p, hsa-miR-4525, hsa-miR-4735-3p,
hsa-miR-8082, hsa-miR-3134
